Hepatocyte nuclear factor 4-alpha (HNF4A)
Therapeutic Target Database, literature-reported target

Gene: HNF4A
Synonyms: Transcription factor HNF-4; Transcription factor 14; TCF14; TCF-14; Nuclear receptor subfamily 2 group A member 1; NR2A1; HNF4; HNF-4-alpha
Class: Nuclear hormone receptor
Function: Activates the transcription of CYP2C38. Represses the CLOCK-ARNTL/BMAL1 transcriptional activity and is essential for circadian rhythm maintenance and period regulation in the liver and colon cells. Transcriptional regulator which controls the expression of hepatic genes during the transition of endodermal cells to hepatic progenitor cells, facilitating the recruitment of RNA pol II to the promoters of target genes.

Drugs by highest clinical status
Investigative: BI6015 (antagonist); Lauric Acid (inhibitor); MYRISTIC ACID (inhibitor)
